PFOCR Pathway Figure Associations 2023
Organism: Homo sapiens
Source: Harmonizome

CASR, CYP24A1, VDR (PMC2633716__F1; Genetic Variation in Calcium Sensing Receptor (CASR) and Risk of Colon Cancer (Pathway Figure Optical Character Recognition, ))
SIRT3, SIRT4, SIRT5 (PMC2680180__F1; Mitochondria–A Nexus for Aging, Calorie Restriction, and Sirtuins? (Pathway Figure Optical Character Recognition, ))
CAT, NLK, POLI, POP1, TBP (PMC1083688__F2; Curbing the nuclear activities of Beta-catenin (Pathway Figure Optical Character Recognition, ))
LRP5, LRP6, SOST (PMC2694443__F8; BMP signaling negatively regulates bone mass through sclerostin by inhibiting the canonical Wnt pathway (Pathway Figure Optical Character Recognition, ))
CD44, GRB2, HGF, ICAM1, MET, SRC (PMC3225017__F3; c-MET transactivation (Pathway Figure Optical Character Recognition, ))
RAC1, SRC, VAV2 (PMC165090__F8; Schematic model for the roles of p120 catenin in the signaling pathways leading to growth factor-induced RhoA stimulation and cell migration (Pathway Figure Optical Character Recognition, ))
CDK4, E2F1, E2F4 (PMC1958996__F2; Transcriptional control of adipocyte formation (Pathway Figure Optical Character Recognition, ))
LOX, TES, TSPO (PMC2596245__F3; EET- or sEHI-mediated antihyperalgesia occurs through 2 distinct mechanisms (Pathway Figure Optical Character Recognition, ))
HIF1A, SP1, VHL (PMC2140184__F2; The hypoxia-inducible factor (HIF)-1 pathway (Pathway Figure Optical Character Recognition, ))
ADSL, ADSS2, GMPR, GMPS (PMC2737513__S1; IMP Dehydrogenase: Structure, Mechanism and Inhibition (Pathway Figure Optical Character Recognition, ))
FKRP, POMGNT1, POMT1, POMT2 (PMC2855642__F2; Glycosylation of Alpha-dystroglycan (Pathway Figure Optical Character Recognition, ))
BMP4, LINGO1, LMO4, MAG, RGMA (PMC2721253__F2; Modes of neurite growth inhibition of molecules expressed on CNS myelin and oligodendrocytes (Pathway Figure Optical Character Recognition, ))
ATM, ATR, CDC25A, CDC25B, CDC25C, GRP (PMC2863124__F1; DNA damage and replication checkpoints in various organisms (Pathway Figure Optical Character Recognition, ))
AIM2, MAVS, MYD88, TLR9, TRAF3, TREX1 (PMC3080846__F1; Innate Immune Sensing of DNA (Pathway Figure Optical Character Recognition, ))
FYN, GDNF, GFRA1, LYN, RET, SRC (PMC2077853__F9; Role of Src family kinases and N-Myc in spermatogonial stem cell proliferation (Pathway Figure Optical Character Recognition, ))
CDK4, JUNB, MDM2, MYC, TBX2, TBX3 (PMC3161675__F3; Signal Transduction Involving the Dmp1 Transcription Factor and its Alteration in Human Cancer (Pathway Figure Optical Character Recognition, ))
BAX, BCL2, EGFR, NFKBIA, PTEN (PMC2820199__F3; Network of proteins, functional classes and cell processes modulated in prostate cancer cells after curcumin treatment (Pathway Figure Optical Character Recognition, ))
GCHFR, PAM, PTS, SPR, XDH (PMC1890551__F4; Pteridine synthesis pathway and gene duplications in vertebrates (Pathway Figure Optical Character Recognition, ))
BOC, GAS1, SHH (PMC2742090__F4; Negative feedback loops in the SHH signaling pathway driven by SHH-binding proteins (Pathway Figure Optical Character Recognition, ))
DAXX, IFNG, NODAL, SMAD2, SMAD4 (PMC2657775__F7; Enrichment of TGF-beta signaling pathway (Pathway Figure Optical Character Recognition, ))
GRB2, NEU3, SHC1 (PMC1383714__F8; Plasma-membrane-associated sialidase (NEU3) differentially regulates integrin-mediated cell proliferation through laminin- and fibronectin-derived signalling (Pathway Figure Optical Character Recognition, ))
BMP4, FGF10, FGF2, FGF4, FGF8, SFRP5 (PMC2634254__F4; Upstream regulators and downstream targets of Beta-catenin during embryonic liver development (Pathway Figure Optical Character Recognition, ))
CUL3, IKBKB, KEAP1, RBX1 (PMC3164321__F1; KEAP1 Cullin-3 E3-ubiquitin ligase complex and its roles in maintaining cellular levels of NRF2 and IKBKB (Pathway Figure Optical Character Recognition, ))
ACMSD, KMO, QPRT (PMC3109408__F2; Simplified diagram of Kynurenine pathway: during neuroinflammation, 95% of the dietary tryptophan is metabolized along the KP within the brain (Pathway Figure Optical Character Recognition, ))
CS, FAS, FH, MAPKAPK2, MAX (PMC2970638__F8; Up-regulation of Paxillin and Focal Adhesion Signaling follows Dystroglycan Complex deletions and promotes a Hypertensive State of Differentiation (Pathway Figure Optical Character Recognition, ))
MYC, NANOG, NIPBL, RAD21, SMC3, STAG2 (PMC3070859__F1; Cohesin regulates expression of genes that control differentiation, morphogenesis, proliferation, and pluripotency (Pathway Figure Optical Character Recognition, ))
CREB1, EGFR, EGR1, GSK3B (PMC2014644__F2; PGE2-EP receptor signaling pathways (Pathway Figure Optical Character Recognition, ))
APC, DACT1, NLK, TBL1X (PMC2708714__F2; Direct targets of WT1 identified in the Wnt signaling pathway (Pathway Figure Optical Character Recognition, ))
CD36, MKKS, PDK1 (PMC2936760__F5; Signaling pathways described in ARPE19 cells (Pathway Figure Optical Character Recognition, ))
ACAA1, ACAA2, ACAT1, ACAT2, PC (PMC2951839__F1; Lower Succinyl-CoA:3-ketoacid-CoA Transferase (SCOT) and ATP Citrate Lyase In Pancreatic Islets of A Rat Model of Type 2 Diabetes: Knockdown of SCOT Inhibits Insulin Release In Rat Insulinoma Cells (Pathway Figure Optical Character Recognition, ))
